Organism: Candida albicans SC5314
Source: Candida Genome Database phenotype annotations

Genes whose perturbation gives this phenotype (10):
- ERG1 (squalene monooxygenase): repressible, heterozygous diploid, classical genetics PMID:16246085
- ARV1 (sterol homeostasis protein): null, homozygous diploid, classical genetics PMID:22142782
- SSK1 (mitogen-activated protein kinase kinase kinase): null, homozygous diploid, classical genetics PMID:39715274
- ATG1 (serine/threonine protein kinase): null, homozygous diploid, classical genetics PMID:39722442
- EFG1 (KilA-N domain-containing central transcriptional regulator EFG1): null, homozygous diploid, classical genetics PMID:20491944
- SEC20 (Sec20p): repressible, heterozygous diploid, classical genetics PMID:11114899
- ATG9 (autophagy protein): null, homozygous diploid, classical genetics PMID:39722442
- HOS1 (histone deacetylase): null, homozygous diploid, classical genetics PMID:40112660
- PPZ1 (salt homeostasis regulator): null, homozygous diploid, classical genetics PMID:39709149
- SOH1 (Soh1p): null, homozygous diploid, classical genetics PMID:22496666

Phenotype: resistance to chemicals: decreased (nystatin)
Parent terms: is a resistance to chemicals: decreased
